Organism: Homo sapiens
Source: Harmonizome dataset DISEASES Text-mining Gene-Disease Association Evidence Scores
Set type: disease
Association: gene-disease associations from automated text-mining of biomedical literature
Measurement: association by text-mining

Genes (153):
ANKH, MATN1, BCKDHA, PPA1, ENPP1, ACAN, ALPL, CRP, ALPG, ALPP, IL1RN, COMP, SLC12A3, SLC26A11, PTH, IL6R, SLC26A7, COL2A1, COL10A1, SLC26A1, SLC26A5, PRTN3, TNFRSF1B, WWP2, HFE,
NLRP3, BBX, ST7, SPTA1, MMP3, MRAP, ENPP3, PPAN-P2RY11, P2RY11, CLCNKB, PAX1, HGD, CD79A, ROBO4, IVD, MGAM, NELL1, ARSL, TNF, TOLLIP, COL9A1, TRIM47, IGHA1, ADAM15, SMUG1,
HIF3A, COL9A2, SLC26A6, GPANK1, RUNX2, SPTAN1, MGP, HLA-C, TGFB1, CXCL8, HSH2D, COL11A2P1, COL11A2, ACVR1, BSND, SLC26A2, CASR, IRX2-DT, CCL4, ARHGDIA, COL11A1, SLC25A20, PPARGC1B, SPSB1, MRI1,
B2M, IL6, SLC26A3, CCL4L2, CTSK, SLC2A9, CCL4L1, SERPINA2, CLTC, MID2, BGLAP, TREM1, PCLAF, SLC12A1, IL1B, P2RY2, SPP1, CEACAM8, HDAC4, GUSB, SP7, MSX2, SERPINA5, CD4, KCNJ1,
NDUFA5, GGT2P, VCAN, LARS1, TNFRSF1A, CCK, SMPD1, ASPN, NCOA1, GGT1, CD1D, ENO1, HRH2, MSX1, KNTC1, TF, CD52, TIMP1, ENPP2, IL1R1, GRIN2B, LCK, IHH, IBSP, CALR,
FBN2, RARS1, CARD17P, LAX1, CD163, IFNA2, CALCA, OR10T2, AMBP, PLA2G1B, MIF, H4C9, H4C3, H4C8, H4C12, H4C15, H4C2, H4C1, H4C6, H4C5, H4C11, H4C4, TRAF6, CD68, H4C14,
H4C13, H4C16, DAXX

Set: cartilage disease
